# centriole elongation

Organism: Macaca mulatta
Source: Gene Ontology annotations
Aspect: biological process
Evidence codes: IBA biological aspect of ancestor; IEA electronic annotation

The centrosome organization process by which a centriole increases in length as part of the process of replication.

Genes annotated directly (3):
- C2CD3 (C2 domain containing 3 centriole elongation regulator): involved in, IEA; IBA
- CPAP (centrosome assembly and centriole elongation protein): involved in, IBA; IEA
- POC5 (POC5 centriolar protein): involved in, IEA

Identifier: GO:0061511
Parent terms: is a cell cycle process; part of centriole replication
